familial hypercholesterolemia
Xenopus tropicalis, Alliance of Genome Resources disease annotations

A familial hyperlipidemia characterized by very high levels of low-density lipoprotein (LDL) and early cardiovascular disease.

Identifier: DOID:13810
Synonyms: APOA2-RELATED CONDITION; familial hyperbetalipoproteinaemia; familial hypercholesteremia; familial hypercholesterolemias; FH; FHC
Parent terms: is a Hypercholesterolemia; is a Hyperlipoproteinemia Type II
Child terms with annotated genes: autosomal recessive hypercholesterolemia (1)
Evidence codes: IEA electronic annotation

Associated genes (16):
- adrb2 (adrenoceptor beta 2): implicated via orthology, IEA based on ADRB2 (Hsa)
- apoa1 (apolipoprotein A-I): implicated via orthology, IEA based on APOA1 (Hsa)
- apob (apolipoprotein B): implicated via orthology, IEA based on APOB (Hsa)
- apoe (apolipoprotein E): implicated via orthology, IEA based on Apoe (Rno)
- ephx2 (epoxide hydrolase 2, cytoplasmic): implicated via orthology, IEA based on EPHX2 (Hsa)
- ghr (growth hormone receptor): implicated via orthology, IEA based on GHR (Hsa)
- gk (glycerol kinase): implicated via orthology, IEA based on Gk (Rno)
- ldlr (low density lipoprotein receptor): implicated via orthology, IEA based on LDLR (Hsa), Ldlr (Mmu)
- mmp9.2 (matrix metallopeptidase 9 gene 2): marker via orthology, IEA based on MMP9 (Hsa)
- mttp (microsomal triglyceride transfer protein, gene 1): implicated via orthology, IEA based on MTTP (Hsa)
- pcsk9 (proprotein convertase subtilisin/kexin type 9): implicated via orthology, IEA based on PCSK9 (Hsa)
- pon2 (paraoxonase 2): implicated via orthology, IEA based on PON2 (Hsa)
- ppp1r17 (protein phosphatase 1 regulatory subunit 17): implicated via orthology, IEA based on PPP1R17 (Hsa)
- rbp4 (retinol binding protein 4): marker via orthology, IEA based on RBP4 (Hsa)
- serpine1 (serpin peptidase inhibitor, clade E (nexin, plasminogen activator inhibitor type 1), member 1): marker via orthology, IEA based on SERPINE1 (Hsa)
- XB5857568 (provisional ortholog of apolipoprotein A1): implicated via orthology, IEA based on APOA1 (Hsa)

Further genes annotated to more specific terms (1):
ldlrap1
